Organism: Homo sapiens
Source: Harmonizome dataset NURSA Protein Complexes
Set type: protein complex
Association: protein-protein complex associations by identification of protein in complex recovered using IP-MS
Measurement: protein complex by immuno-precipitation followed by mass spectrometry

Genes (99):
ACTG1, ACTG2, ALDOA, AMBRA1, C4B, CCAR2, CCT3, CEMIP2, COIL, CPSF6, DCD, DDB1, DDX17, DDX46, DDX5, DDX52, DIDO1, DNM2, DSP, EHBP1L1, EIF3J, EIF4A1, EIF4A2, EIF4A3, ELOC,
FASN, GTF2I, GTF3C5, HCFC1, HDLBP, HNRNPA1, HNRNPK, HNRNPU, HSP90AA1, HSP90AB1, HSPA1B, HSPA1L, HSPA2, HSPA5, HSPA6, HSPA8, HSPB1, KARS1, KIF23, LAS1L, LDHA, LMNA, MAD1L1, MAP3K21, MATR3,
MKI67, NCOR1, NOLC1, NOP56, NUMA1, PARP1, PCBP2, PCMT1, POLR1A, POLR1B, PRPF40A, RAB33B, RACGAP1, RAD50, RAVER1, RBM10, RBM25, RBMX, RFC2, RFC5, RIF1, RIMKLB, RPRD2, SFPQ, SLC12A1,
SMARCA4, SP1, SPAG5, TARBP1, TARDBP, TBL3, TCOF1, TOP1, TOP2A, TOP2B, TPM3, TPR, TRIM28, TUBA3E, TUBB, U2AF1, UBA52, WRNIP1, YWHAE, YWHAG, ZBTB2, ZC3H11A, ZNF106, ZNF639

Gene list: CBC572 (ESPL1)
